# PMC3118436__F2

Organism: Homo sapiens
Source: Harmonizome dataset PFOCR Pathway Figure Associations 2024
Set type: pathway
Association: protein-pathway associations extracted from figures in published literature
Measurement: association by literature curation

Metabolic remodeling in cancer cells and regulation by signaling pathways involving oncogenes and tumor suppressor genes (Pathway Figure Optical Character Recognition, )

Genes (12):
FAS, G6PD, GLS, HK2, IDH1, IDH2, LDHA, MYC, PDK1, PFKFB3, TIGAR, TKTL1

Study: PMC3118436
Link: https://pfocr.wikipathways.org/figures/PMC3118436__F2.html
